Relations of Homo sapiens TMEM91 in curated interaction databases, through Pathway Commons

TMEM91 interacts with TRIM25 (BioGRID) [PMID 29117863]; UPK1B (IntAct/BioGRID) [PMID 32296183].